Organism: Arabidopsis thaliana
Source: Gene Ontology annotations
Aspect: biological process
Evidence codes: IMP mutant phenotype

Genes annotated directly (1):
- PKT3 (peroxisomal 3-ketoacyl-CoA thiolase 3): acts upstream of or within, IMP PMID:9490742

GO term: glyoxysome organization
A process that is carried out at the cellular level which results in the assembly, arrangement of constituent parts, or disassembly of the glyoxysome. A glyoxysome is a microbody that contains the enzymes of the glyoxylate pathway.
Identifier: GO:0010111
Synonyms: glyoxysome organisation
Parent terms: is a peroxisome organization; is a plastid organization
